# SNB19

Organism: Homo sapiens
Source: Harmonizome dataset CCLE Cell Line Gene Expression Profiles
Set type: cell line
Association: gene-cell line associations by differential expression of gene across cell lines
Measurement: gene expression by microarray

High expression (196):
SEC22B TKT SHCBP1 CNEP1R1 RTL3 SPAG17 GPM6A LYPD1 OPA3 HS3ST3A1 SOX21 HRCT1 WARS2 PDE1C CAPS CDH4 YY2 TAB2 ENPP6 ORC6 LONP2 POPDC1 FAXC RARB ZNF576
GFAP VPS35 ACTN4 POLR2B LRRFIP2 SEC22C GPD2 TLR4 FTO FRMD5 COX18 GBP5 USB1 CLPTM1 ZNF697 THAP6 EXOC1 SLC16A2 UBE2H NRP2 MYPOP CHD9 NOTCH2 CHIC2 CALM3
PIPOX MIR9-2HG EPHA3 VPS4A VLDLR PPP5C SNX12 CNR1 ATP1A1 CEP135 AGPS CUL4B POLR2C AMPD1 PRSS35 BCAS2 USO1 NR2E1 NF2 CFAP95 AKTIP ERCC1 PAICS FANCB SIRT2
PHKB ADRA1D TMEM165 NDP SGCE SRP72 POC1A ATG5 RHEB ZNF180 DRC9 TKTL1 PDE4DIP LAYN SERAC1 GDAP2 RPRM DYNC1I1 C7orf57 MAN1A2 HS3ST3B1 GPN1 ZNF347 GFRA1 FBXO32
RPGRIP1L STK17A PTN CENPI SLAIN2 NUP54 GALNT17 PHGDH ZNF829 IRX1 ZNF319 CPA6 ZNF836 RBL1 SOX18 SPDYA CLOCK SDAD1 NRG2 ZNF226 SHB BRD7 FGFRL1 SOX3 FAM13C
AFP VANGL1 CEP89 CEBPG LAMP2 FABP7 ADARB1 ZNF283 ZNF701 KCNIP4 SOX2 ECHDC1 LRP1B PAF1 KDR POU3F2 UQCRC1 DNM3 PLEKHG1 PRKAR2A NRCAM SYTL5 CENPF NACC2 CFAP20
FGF12 ZNF436 FZR1 ZNF112 EXOG SMIM13 DDX19A ANXA2P2 RHOJ EFEMP1 POPDC3 CD70 PTPRR CDON HS3ST6 MLH1 FGF4 GNAT2 ORMDL1 PI15 CCNB1 POP4 ZNF655 MAP3K4 UBA6
ZNF568 AMOT UTRN UNC5C ZNF234 CHCHD3 ZNF585A NRAS PCDHB9 SNX7 MMUT MFAP3L HEMK1 PTTG2 HDAC9 PTPRB QKI GASK1B HDAC8 MIR99AHG B3GNT9

Low expression (214):
GALT, FBLN2, MARCHF11, SRCAP, STAR, GSX1, RIOX1, KATNIP, LETMD1, KCNJ9, SEMA3E, CFAP61, TMCO6, NPPC, LSP1, FHAD1, PYM1, COL6A6, KRT40, CST1, UBALD1, CRP, CDX2, THEM6, OBP2B,
MIF, ERG, TMEM196, MPPED2, FGF8, EIF2S2, GLTPD2, TMEM216, NMRAL1, ABCA9, LOC100505811, HOMEZ, F11, GSTZ1, CAMKK2, FBRSL1, ZNF512, RCCD1, SNHG11, DYDC1, C8orf34, TCF21, FAM171A2, CPS1-IT1, LOC100507560,
MAPK8IP3, TRAPPC8, PAX4, GRP, RIOK3, BBS1, GCM2, APOL5, LOC340017, FBRS, MGAM, RSPH9, C8orf44, ARHGAP36, PRG2, TRAV25, SNORA71B, ART4, MLN, IL11RA, CRHR2, LRRC75B, TRAP1, SSBP4, DUSP9,
IZUMO2, GCHFR, FAF1, LY6E, ELP2, TRPV6, CCDC140, IL9, FABP1, CA4, IQCF5, IGFN1, PEX5, IGHM, INO80C, JAML, MNMIP1, CERS1, HRG, MYH16, GLB1L3, CNOT2, PTPN22, C15orf32, PHYHIP,
AHSG, FAM193B, STAT6, GAL3ST1, ATG16L2, GPR45, CALR3, DMP1, FGF16, CDKN2C, PAN2, PLEKHA5, TMEM74B, IFNW1, FFAR4, DAPL1, ADGRF4, FLT4, ANKRD30BL, TNRC18, LINC00158, TMEM132C, MAGEL2, PLA2G7, RIT2,
JRK, L1TD1, DDX53, HDHD2, DNPH1, NPW, RAB3D, EAPP, ZNF366, SRL, ULK1, CTR9, NCR1, ADGRD1, NUDT13, SRMS, ACAP1, GP6, ATG14, GAA, ANKRD53, IL5, MEGF11, LOC389906, ANKS4B,
SNCG, C11orf86, BRAP, ATF7IP2, C9, PCDH15, CNDP2, MTHFSD, ADGB, NOP53, CABS1, ZNF329, ITIH2, AKAIN1, CFAP92, FUT7, ANKRD46, POPDC2, FAM217A, SNAP29, THSD7B, HDHD5-AS1, NR2C1, GNAT1, FABP3,
SLC14A1, UPP2, IQCC, SIGLECL1, OSTM1-AS1, ELF5, PROM1, PPBPP2, LIPT1, PCARE, SLC9C2, UGT1A8, SLC39A4, DNAJC17, AOC3, LOC441179, MAPK4, IZUMO1, VPS4B, ZSCAN2, GGTA1P, H2BC14, CBLIF, SLC25A2, IFNA8,
NRIP2, SPTBN2, ANKRD30A, KRT19P2, CCR10, STX19, AHR, LOC388780, FLT1, PDCD4, CRB3, CST8, SESN2, PPP4R3C
